Xpo1 (exportin 1)
Mus musculus, ChIP-Atlas target genes

Method: ChIP-seq peaks within 1 kb of the transcription start site, averaged over public experiments; at most 1,000 genes are listed

Genes ranked by mean peak score (4):
Asmt, Oasl1, Tti2, Crebzf
